Set: PMC3568013-1471-2105-13-128-S5.xls-NME2-Unnamed 17 NME2
Species: Homo sapiens
Database: Enrichr library Rummagene transcription factors
Study: PMC3568013
Set type: gene sets mined from supplementary tables of open-access papers
Resource: https://rummagene.com/

Genes (47):
- UBE2N (ubiquitin conjugating enzyme E2 N)
- NME2P1 (NME2 pseudogene 1)
- RANBP2 (RAN binding protein 2)
- TRIM28 (tripartite motif containing 28)
- IGSF1 (immunoglobulin superfamily member 1)
- CUL3 (cullin 3)
- HTR1B (5-hydroxytryptamine receptor 1B)
- HSPA9 (heat shock protein family A (Hsp70) member 9)
- LSM2 (LSM2 homolog, U6 small nuclear RNA and mRNA degradation associated)
- LYZ (lysozyme)
- EIF3H (eukaryotic translation initiation factor 3 subunit H)
- GDI2 (GDP dissociation inhibitor 2)
- EML5 (EMAP like 5)
- EFR3B (EFR3 homolog B)
- SEC22B (SEC22 homolog B, vesicle trafficking protein)
- ALPK1 (alpha kinase 1)
- GLRX3 (glutaredoxin 3)
- UBE2NL (ubiquitin conjugating enzyme E2 N like (gene/pseudogene))
- TXN (thioredoxin)
- BSPRY (B-box and SPRY domain containing)
- ACP1 (acid phosphatase 1)
- RALGDS (ral guanine nucleotide dissociation stimulator)
- EIF5AL1 (eukaryotic translation initiation factor 5A like 1)
- CBR1 (carbonyl reductase 1)
- PHB1 (prohibitin 1)
- GPD1L (glycerol-3-phosphate dehydrogenase 1 like)
- LDHAL6A (lactate dehydrogenase A like 6A)
- HAT1 (histone acetyltransferase 1)
- PIN4 (peptidylprolyl cis/trans isomerase, NIMA-interacting 4)
- POLR1B (RNA polymerase I subunit B)
- CAPN5 (calpain 5)
- BAZ2A (bromodomain adjacent to zinc finger domain 2A)
- HYOU1 (hypoxia up-regulated 1)
- NME1 (NME/NM23 nucleoside diphosphate kinase 1)
- PFN1 (profilin 1)
- NME1-NME2 (NME1-NME2 readthrough)
- PSMA7 (proteasome 20S subunit alpha 7)
- UCHL1 (ubiquitin C-terminal hydrolase L1)
- ADSS2 (adenylosuccinate synthase 2)
- PTPRC (protein tyrosine phosphatase receptor type C)
- LDHAL6B (lactate dehydrogenase A like 6B)
- RUVBL2 (RuvB like AAA ATPase 2)
- EIF5A (eukaryotic translation initiation factor 5A)
- PTPN5 (protein tyrosine phosphatase non-receptor type 5)
- MTFMT (mitochondrial methionyl-tRNA formyltransferase)
- MKLN1 (muskelin 1)
- NME2 (NME/NM23 nucleoside diphosphate kinase 2)
